OTX1 (orthodenticle homeobox 1)
Homo sapiens, ChEA3 tissue library, osteoblast

Content: genes co-expressed with the factor in samples of this tissue

Co-expressed genes (300):
KCNG3, ARHGAP40, DIPK1B, MCIDAS, SOWAHA, CKMT1B, SOX15, FGFR4, RPRML, C1QL4, ADAM11, RASGRF1, PKN3, CKMT1A, HERC5, ABI3, HOXB4, CACNG6, LYPD6, AC097711.1, VAMP8, CGN, DHRS11, MSLN, BCAN,
KPNA2, IL2RB, SACK1D, PM20D2, FANCI, SLC38A3, PIK3AP1, NRTN, DUSP4, SCN4B, CHRNB1, MASTL, OAS3, LRRC61, RP11-872D17.8, GABRQ, MYBL2, NRGN, BUB1, KIF2C, MGAT5B, NCAPD2, NUP107, PITX3, PTMA,
MAGEA11, NUSAP1, HPCAL4, EMID1, SCN5A, AURKB, RBBP7, FLT4, MEIOB, NUP210, HMGN2, TRAIP, DDX60, CSAG3, MYO5C, NUDT21, TOP2A, GABRD, PIM2, SLC22A31, SEMA3G, MYRF, MACROH2A1, HOXB9, NFE2L3,
HNRNPC, H2AX, DEPDC1B, CADM4, HOXB7, NLRP3, CTD-2318O12.1, KCNAB3, FAM169A, KCNJ4, SLC37A4, RBBP4, CEP72, CAPSL, XRCC6, ARAP2, TIE1, RIGI, SBK2, GYG2, COL2A1, TPX2, CDK5RAP1, MAGEA12, CRYGD,
CORO7, ARL6IP1, CDC25C, TP73, HDAC3, CLDN5, NCAPH, HMCES, APOBEC3B, IFIT1, LAP3, CYP4F2, LIG1, IRF5, CAVIN2, EXOSC9, BORA, HID1, TMPO, FANCD2, TRIM14, RACGAP1, LARGE2, CAMSAP3, CCNB1,
QRFPR, GATM, CDK2, PLS1, CCNB2, BUB1B, STMN1, CDCA3, TUBA1B, UCP2, CKM, USP44, MAD2L1, ZNF530, CCNA2, ATP2A1, CACNA2D4, PARP1, TUBB4B, CASS4, FSD1, HASPIN, KIF4A, CHTF18, KIF20A,
PLK1, IFIT3, NUP93, HOXB3, TIMELESS, KIF22, BEND4, UBE2C, GCK, RFC5, RPS6KA1, ACTN2, RRM2, GRIP1, TACC3, CDCA8, LMNB1, HNRNPA2B1, NDC1, ROBO4, HOOK1, SPAG5, ECT2, HERC6, IFI44,
HOXB8, KLHDC4, MGME1, RECQL4, NGFR, FANCG, DDX12P, HHEX, KIF23, UNG, TYMS, MSH2, SNRNP200, SUMO3, BCHE, ADM5, RBPMS2, DHFR, NEIL3, CAMKV, POLA2, ARHGAP19, GTPBP1, KLHL23, TTK,
CAV3, ASF1B, HOXB5, STOX1, CPVL, NKX2-5, NOP56, MELK, CDCA7, PUDP, ACTB, BIRC5, ZWINT, RAB15, NUF2, RFWD3, TSEN54, IFIT2, DBF4B, EXOSC2, TDP1, WDR62, NUP85, SRSF2, HOXB6,
PSME1, MX1, PPP2R5D, ZYG11A, USP18, DDX51, MTBP, RFX5, TCOF1, FOXE1, RTN4R, ARRB1, TRGV3, PARP2, SHISA8, INPP5J, MCM7, HMG20B, WNK2, PLSCR1, WRAP53, TNFRSF13C, DDX39B, DENND1C, SH3BP1,
B3GNT3, OR2B6, MNX1, NEK2, SLC10A4, HNRNPK, PSRC1, LRRC45, MYL11, GTSE1, MAP3K9, MCM3, HAUS5, DNM2, RAD54L, TRMU, EED, RFC3, SKP2, NKX2-4, TROAP, PRC1, CHRNA5, CTSV, GINS3,
TMCC3, HDGF, CDC20, PADI3, PCNA, PARP16, TNNC1, MTFR2, ART2P, POLD3, XRCC5, WT1, GFRA3, DLGAP5, FBXO5, CCHCR1, JPT1, TDRKH, DHRS13, FOXD3, RAD18, MARCHF3, DRD2, RANBP1, SMYD1
